Organism: Drosophila melanogaster
Source: FlyBase gene groups

Members (20):
Atg8a, Atg3, Atg1, Atg7, Atg101, Atg16, Atg14, Atg5, Atg12, Atg17, Atg2, Atg10, Atg4a, Atg4b, Atg9, Atg18a, Atg13, Atg8b, Atg6, Atg18b

Gene group: Autophagy-related genes (ATG)
Identifier: FBgg0000076
